Organism: Mus musculus
Source: Enrichr library Allen Brain Atlas 10x scRNA 2021
Set type: marker genes of a cell type
Resource: https://portal.brain-map.org/

Up-regulated or higher (20):
Adamts2, Bcl6, Cdkl4, Cds1, Crym, Emb, Fam234b, Fosl2, Lpp, Nabp1, Pole4, Pou2f1, Ptprr, Rab9b, Sash1, Slc44a1, St6galnac3, St8sia2, Stxbp4, Vat1l

Down-regulated or lower (22):
- Arfgef3 (ARFGEF family member 3)
- Bend6 (BEN domain containing 6)
- Bex3 (brain expressed X-linked 3)
- Edil3 (EGF-like repeats and discoidin I-like domains 3)
- Eps15 (EGFR pathway substrate 15)
- Etl4 (enhancer trap locus 4)
- Foxn3 (forkhead box N3)
- Gpr158 (G protein-coupled receptor 158)
- Gria4 (glutamate receptor, ionotropic, AMPA4 (alpha 4))
- Kctd16 (potassium channel tetramerisation domain containing 16)
- Nav2 (neuron navigator 2)
- Nrn1 (neuritin 1)
- Pcdh7 (protocadherin 7)
- Robo1 (roundabout guidance receptor 1)
- Rplp0 (ribosomal protein lateral stalk subunit P0)
- Rtl8a (retrotransposon Gag like 8A)
- Scrn1 (secernin 1)
- Sorbs2 (sorbin and SH3 domain containing 2)
- Tango2 (transport and golgi organization 2)
- Tenm1 (teneurin transmembrane protein 1)
- Tnr (tenascin R)
- Tpt1 (tumor protein, translationally-controlled 1)

Gene list: Mouse 265 SUB
